GO term: DNA-dependent protein kinase activity
Species: Mus musculus
Database: Gene Ontology annotations
Description: DNA dependent catalysis of the reaction: ATP + a protein = ADP + a phosphoprotein.
Identifier: GO:0004677
Parent terms: is a protein serine/threonine kinase activity
Aspect: molecular function
Evidence codes: IDA direct assay; IEA electronic annotation; ISO sequence orthology

Genes annotated directly (2):
- Atm (ataxia telangiectasia mutated): enables, IEA; ISO
- Prkdc (protein kinase, DNA activated, catalytic polypeptide): enables, IDA PMID:23836881; IEA; ISO
